# Developmental Reading Disorder

Organism: Homo sapiens
Source: Harmonizome dataset DisGeNET Gene-Disease Associations
Set type: disease
Association: gene-disease associations curated from genetic association studies
Measurement: genetic association by data aggregation from genome-wide association and other genetic association studies

Genes (30):
- ACOT13 (acyl-CoA thioesterase 13)
- ADCY9 (adenylate cyclase 9)
- CDK5R1 (cyclin dependent kinase 5 regulatory subunit 1)
- CEP63 (centrosomal protein 63)
- CNTNAP2 (contactin associated protein 2)
- CYP19A1 (cytochrome P450 family 19 subfamily A member 1)
- DCDC2 (doublecortin domain containing 2)
- DIP2A (DIP2 acetate--CoA ligase A)
- DNAAF4 (dynein axonemal assembly factor 4)
- DOCK4 (dedicator of cytokinesis 4)
- DRD2 (dopamine receptor D2)
- ESR2 (estrogen receptor 2)
- FGF18 (fibroblast growth factor 18)
- FOXP2 (forkhead box P2)
- GCFC2 (GC-rich sequence DNA-binding factor 2)
- GNPTAB (N-acetylglucosamine-1-phosphate transferase subunits alpha and beta)
- GRIN2B (glutamate ionotropic receptor NMDA type subunit 2B)
- KIAA0319 (KIAA0319)
- KIAA0319L (KIAA0319 like)
- NAGPA (N-acetylglucosamine-1-phosphodiester alpha-N-acetylglucosaminidase)
- NCAN (neurocan)
- NHLH1 (nescient helix-loop-helix 1)
- PCDH11X (protocadherin 11 X-linked)
- PTGES3 (prostaglandin E synthase 3)
- ROBO1 (roundabout guidance receptor 1)
- RRAS (RAS related)
- S100B (S100 calcium binding protein B)
- SLC6A3 (solute carrier family 6 member 3)
- TMED10 (transmembrane p24 trafficking protein 10)
- TPT1 (tumor protein, translationally-controlled 1)

Link: https://www.disgenet.org/browser/0/1/0/C0920296
